larynx cancer
Homo sapiens, Rat Genome Database disease ontology annotations

A respiratory system cancer that is located in the larynx.

Identifier: DOID:2596
Synonyms: laryngeal cancer; laryngeal cancers; larynx cancers; malignant laryngeal neoplasm
Parent terms: is a respiratory system cancer; is a Laryngeal Neoplasms
Child terms with annotated genes: glottis cancer (1); laryngeal carcinoma (33)
Evidence codes: HEP high-throughput expression pattern; IAGP association of genotype and phenotype; IEP expression pattern

Genes annotated directly (10):
- CXCL12 (C-X-C motif chemokine ligand 12): exacerbates, IEP PMID:23259294
- GSTM3 (glutathione S-transferase mu 3): IAGP PMID:10067818
- ERCC5 (ERCC excision repair 5, endonuclease): susceptibility, IAGP PMID:19444904
- GPX1 (glutathione peroxidase 1): susceptibility, IAGP PMID:23516596
- CXCR4 (C-X-C motif chemokine receptor 4): exacerbates, IEP PMID:23259294
- VEGFA (vascular endothelial growth factor A): treatment, IEP PMID:20967863
- GSTM1 (glutathione S-transferase mu 1): IAGP PMID:19252926
- MAP2K7 (mitogen-activated protein kinase kinase 7): ameliorates, HEP PMID:32791689
- NOD2 (nucleotide binding oligomerization domain containing 2): onset, IAGP PMID:20223031
- ERCC6 (ERCC excision repair 6, chromatin remodeling factor): susceptibility, IAGP PMID:19444904

Further genes annotated to more specific terms (32):
- ACKR3 (atypical chemokine receptor 3)
- ADA (adenosine deaminase)
- CAT (catalase)
- CDC73 (cell division cycle 73)
- CDKN1A (cyclin dependent kinase inhibitor 1A)
- CHD4 (chromodomain helicase DNA binding protein 4)
- CTTN (cortactin)
- EGFR (epidermal growth factor receptor)
- ERBB2 (erb-b2 receptor tyrosine kinase 2)
- ERBB3 (erb-b2 receptor tyrosine kinase 3)
- ERBB4 (erb-b2 receptor tyrosine kinase 4)
- FOXL2 (forkhead box L2)
- KMT2C (lysine methyltransferase 2C)
- MAP2K4 (mitogen-activated protein kinase kinase 4)
- MIR10A (microRNA 10a)
- MIR136 (microRNA 136)
- MIR21 (microRNA 21)
- MIR31 (microRNA 31)
- MLH1 (mutL homolog 1)
- MMP2 (matrix metallopeptidase 2)
- MSH2 (mutS homolog 2)
- NAT2 (N-acetyltransferase 2)
- PLCG1 (phospholipase C gamma 1)
- PTGER2 (prostaglandin E receptor 2)
- RELA (RELA proto-oncogene, NF-kB subunit)
- SOCS1 (suppressor of cytokine signaling 1)
- TRAF6 (TNF receptor associated factor 6)
- TSC2 (TSC complex subunit 2)
- UBR5 (ubiquitin protein ligase E3 component n-recognin 5)
- WRAP53 (WD repeat containing antisense to TP53)
- XDH (xanthine dehydrogenase)
- XRCC1 (X-ray repair cross complementing 1)
